# poly(A) binding

Organism: Escherichia coli K-12
Source: Gene Ontology annotations
Aspect: molecular function
Evidence codes: IDA direct assay

Binding to a sequence of adenylyl residues in an RNA molecule, such as the poly(A) tail, a sequence of adenylyl residues at the 3' end of eukaryotic mRNA.

Genes annotated directly (3):
- pcnB (poly(A) polymerase I): contributes to, IDA PMID:35652235
- cspE (transcription antiterminator and regulator of RNA stability CspE): enables, IDA PMID:11390393
- srmB (ATP-dependent RNA helicase SrmB): enables, IDA PMID:2461520

Identifier: GO:0008143
Synonyms: poly(A) binding, within an RNA molecule; poly(rA) binding; poly-A binding; polyadenylate binding
Parent terms: is a poly-purine tract binding
